Organism: Homo sapiens
Source: Enrichr library lncHUB lncRNA Co-Expression
Set type: genes whose expression correlates most with the named gene across public RNA-seq samples
Resource: https://amp.pharm.mssm.edu/lnchub/

Genes (100):
ABCC11, ADAMTS15, AFF3, AGR3, AGTR1, AMFR, ATOSA, AZGP1, BMPR1B, CACNB2, CARTPT, CCDC158, CCDC170, CLSTN2, COX6C, CPB1, CT62, CYBRD1, CYP2A6, CYP2A7, DACH1, DCDC1, DCPH1, DNAJC12, DUSP4,
EDIL3, EEIG2, ELAPOR1, ELOVL5, ELP2, ENPP1, ERBB4, ESR1, FAM241A, FGF10, FGF14, FOXA1, GASK1A, GASK1B, GATA3, GLI3, GLRB, GPR26, GPRIN3, GRIK1, HCAR1, HDC, IQSEC2, IRX2, IRX5,
KAT6B, KCNE4, KCTD3, KIAA0040, KIF16B, LMX1B, LRP2, MALRD1, MAP10, MAST4, MED13L, MGAT4A, MRPS30, NDP, NMBR, NUCB2, PCSK1, PIEZO2, PIP, PKIB, PRKACB, PRSS23, PTPRT, RABEP1, RERG,
RGS22, SCUBE2, SH3BGRL, SLC39A6, SLC5A8, SLC7A2, SLITRK6, SMIM14, SREBF1, ST8SIA6, STC2, SUSD3, TAT, TBC1D9, TLE3, TMEM181, TMEM25, TMEM26, TPRG1, TRPS1, WDR31, XBP1, ZFX, ZNF396, ZNF92

Gene list: FGF10-AS1
